PPP5C
Homo sapiens, miEAA, NPInter mature

microRNAs (17):
- hsa-miR-28-3p
- hsa-miR-5688
- hsa-miR-20b-3p
- hsa-miR-615-3p
- hsa-miR-93-3p
- hsa-miR-6884-5p
- hsa-miR-185-3p
- hsa-miR-3139
- hsa-miR-665
- hsa-miR-708-3p
- hsa-miR-4306
- hsa-miR-193b-3p
- hsa-miR-491-3p
- hsa-miR-139-3p
- hsa-miR-1224-3p
- hsa-miR-495-3p
- hsa-miR-4644
